Organism: Homo sapiens
Source: Gene Ontology annotations
Aspect: molecular function
Evidence codes: EXP inferred from experiment; IBA biological aspect of ancestor; IEA electronic annotation

Genes annotated directly (3):
- NMRK1: enables, EXP PMID:15137942; EXP PMID:17914902; EXP PMID:8809081; IEA; 1 more
- NMRK2: enables, EXP PMID:15137942; EXP PMID:17914902; IEA; IBA
- UPRT (uracil phosphoribosyltransferase homolog): enables, IBA

GO term: ribosylnicotinamide kinase activity
Catalysis of the reaction: beta-nicotinamide D-riboside + ATP = beta-nicotinamide D-ribonucleotide + ADP + H+.
Identifier: GO:0050262
Synonyms: nicotinamide riboside kinase activity
Parent terms: is a kinase activity; is a phosphotransferase activity, alcohol group as acceptor
